# layer 1 of InsCx

Organism: Mus musculus (genes given as human orthologs)
Source: Harmonizome dataset Allen Brain Atlas Adult Mouse Brain Tissue Gene Expression Profiles
Set type: tissue
Association: gene-tissue associations by differential expression of gene across tissues
Measurement: gene expression by in situ hybridization

High expression (917):
KARS1 PFKL RUFY1 WWC1 PPM1K KLC1 CYCS PEX5 CHD5 ZMYND15 LOC102723545 RAB1A DYRK1A BTRC CNOT7 SORL1 RSPH4A CYTIP GRIA3 TPI1 SV2B ACTR2 PPP1R3C LNPEP IPO7
MAP6 RAB12 ASXL3 CTNND2 CELSR2 EIF1AY FBXO22 FBF1 RAB3GAP2 PEBP1 MRAS GOLGA2 DOLPP1 NFYB TTLL1 STMN2 PMM1 DPY19L1 CLPS WDR33 SNX18 SNX10 SPIN1 LRRC73 SH3BGRL3
ADGRL2 COMMD3 JAZF1 LARS1 TXN2 ARFIP2 DPF1 BRK1 MMP16 EXTL1 DHRS3 SLC6A19 SLC1A1 DBX2 LRRC41 RAB5A PRSS16 KCTD11 SPOP REPS2 ARID4A MAGI2 PACS1 CTDNEP1 DCTN3
CD300LF EFHD2 IMP3 ADAP1 SEC63 NNMT DYNC1H1 SUMO1 KLHL31 ENSA METTL3 EIF4A2 SSB EHBP1 ZNF286A TARDBP MEP1A FKBP15 PRKCB GRID1 RAB9A GSDMA BLM MICU1 TPPP
PALM2AKAP2 PAK1 NQO1 FBXO42 DKK2 CAP1 DRAP1 SMARCC2 PRR14 DPH7 ATP8B2 BMP1 MFAP1 TPR FGL1 SBNO1 C19orf67 TMEM120B ODAPH MAST3 NUDT9 EP300 CDCA8 ARHGAP45 C2orf69
MCEE RBM5 LRRC4C RNF146 NDRG3 RBM15B CCDC73 PCSK2 RELCH COX19 FAM171A2 CAMSAP2 INTS7 HMBS POLR2K HSPA1L ZNF148 ZNF507 RMND1 FANCG MAT2B HSPA4 FBXO45 PRKCSH BMF
ZNF778 OXSM TSPEAR PCLO ADGRB1 COX7A2 POLB DGKE BRAP ZC3H18 RPUSD1 BRWD3 CAPN5 ATP6V1B2 KLK5 COMMD10 RTN4RL1 OLFM1 TUBGCP2 MYO9A CORO1B DACT2 ZWINT SYNPO2L CYTH4
SAMD4B ADIPOQ SUPT6H CIDEA C5orf34 PSMD10 JMJD4 AARS1 SGSM3 LRRC59 ACADM MRPL40 CASP3 BCL7C HNRNPUL2 PPP1R37 ELOA LEMD2 RBM11 CDC42SE2 BNIP3 PRKCI MBD2 POC1A KCNB1
AMMECR1L HNRNPR CERS5 STRAP DRC4 ULK4 MORC2 ZNF697 POLR3D OSCP1 MRPL27 DIABLO CHKA GNG3 CHMP7 B4GALT6 SLC16A8 TSEN34 APOM CCDC9B PPIB GRIN1 NOL4 EVC2 VPS26C
INSYN1 EGLN3 GMEB1 RNF217 CDH10 TRRAP ECHDC2 SLC30A3 VCP SAPCD2 FETUB DNAJC8 COL20A1 PIANP FBXL2 KIFAP3 ZNF623 RAB6A B3GAT1 CMAS ADORA2B ZBTB34 TMEM38A NOCT PIK3R1
AMBP IRF2BPL LUC7L2 TCEA3 CCNT1 TECPR2 ZBTB2 KLF12 KAT7 FUT1 PPIC CCR9 CASC3 RBM18 ARIH2 TCEAL9 TCTN2 NAA16 SOAT2 MGAT2 DUSP23 NCDN PLD4 IL17A RBM7
TIPE2 SLC35G6 VAPA PDIA3 LYG2 FUCA2 CNTLN MXD4 ABCB11 ACTR1A RNF25 TPRG1L RNF214 KIFC1 HACD2 CCDC181 HSP90AB1 HILPDA SPACA1 MSH4 PSMB3 CDK8 FBXL19 SRR CFAP36
UVRAG DISC1 CNGB3 NELFE ERAS KNG1 G2E3 EFCAB6 BNIP5 MED9 DKC1 EGFL6 GNB1 KLF10 IFT56 EFNB1 USP16 EIF3A PLAAT5 TPP2 TMEM175 EFL1 PCMTD1 PTGES UQCC2
ACTN4 HERC3 OR8D4 PCIF1 INS C1orf185 CDYL2 TOP1 RAG1 RUFY2 SMAGP SOX9 LRFN4 MBD1 FBXO34 HOXB2 HINT2 HOXC12 SIRPA CLIC1 MTERF4 PNRC2 NVL OPCML NCF2
MAN1A2 PGBD1 DCAF12L2 ZNF12 DLGAP3 CACNB1 SPPL2C TEX35 LRWD1 ASIC4 NDST2 KPNA1 MFSD11 MAGI3 CHRM3 SRPK2 RNMT CD302 SLC25A51 FGD2 ANKRD34A GRAMD1B KCNV1 ADAMTS9 RNF145
SOS1 C9orf40 SYT5 FYRD1 YPEL2 TOM1L2 GNAI1 RHBDL3 LRRC66 ZNF595 GPR152 TSHB TMEM81 CNOT1 CELF3 OR10S1 SNAP23 OTUD6A SRSF6 MGAT5B KEL RAD51C UBE2C PRICKLE2 RER1
ARL5C TCOF1 GPATCH1 GLIS1 ZNF830 GATAD2B ADAD1 SYT1 RIBC2 FAM124A MRPL58 TIMM29 EIF3C AASDHPPT RAPGEF6 GTF2A1 A3GALT2 GRIK5 OR4D6 KALRN SELENOW VWA2 TP53I11 SNAP25 SLC22A16
DHH CDK11A GNA14 DNAJB8 BFSP1 SNX3 MS4A13 TRIM45 KIAA0513 CHST9 R3HDM2 KIAA0319 LRRC57 OTUD7B ASB7 DDRGK1 SPACA3 TMEM131 FMN2 SLC17A5 FAM171B CEND1 LAMB3 PCSK9 LINS1
TKT CLINT1 MYCT1 PDGFA PRIM1 STUB1 EXTL3 STEEP1 DCAF17 DPP10 BCL2L2 SLC68A1 GUCY1B1 SCUBE1 NTRK2 PPP2R5E CTDP1 PKDREJ CLDN9 ARL15 BOLA1 MSL2 FAM167A MAP3K10 TMEM52
CKAP5 MACROD2 CYB5A CIB1 NEDD8 LGI1 ZSCAN12 PAFAH1B1 IL34 THOP1 RANBP10 IGSF8 OLFM2 ARK2C TFEC CDK17 MAN2A1 FAM131B LRRC30 DLGAP2 ARHGEF5 KLK9 CIMIP6 RTL6 IPO13
WDR26 CD2 CENPE F7 VKORC1L1 ATRX TRMT61A NWD2 PPP1R3F GPR158 BRPF3 SEPTIN5 TGM6 RAPH1 OSTM1 PNRC1 TLR2 CHRND GADL1 SHC2 NUDT4 MACROH2A2 KIF11 TXNDC9 AGA
PSMD8 PCDHB4 CPLX4 HNRNPF GIPC1 POLR2E IRF5 DPP4 SEC16A ANGPTL4 FGFR1OP2 MRM3 GAPT SPRY2 DPEP2 RUFY4 SLC30A4 GP6 RALGAPA1 XRCC6 TAF2 DNAJC13 IL27 FXR1 PDCD4
CYP24A1 FAHD1 SEC22A OPA1 NCAM2 WRAP73 AMZ1 IL18BP USP12 TMEM138 EGR4 GNGT1 ZNF771 PPP1R21 PLBD1 BLTP3B PLA2G4E GLYCTK CCDC88A CTBS EGLN1 HEXD DNAJC21 TREM2 PCDH10
NECTIN3 ISY1-RAB43 DEPDC1B KIFBP HACE1 THRAP3 GTF2H4 MEDAG GRPR SHOX2 GPR85 SOX18 ARHGAP26 BIRC7 ARHGEF2 ZNF469 KLHL41 OR52J3 NR2F1 TMOD4 COMMD7 ILKAP RAB11FIP2 CNTN3 MAN2A2
CIAO2A GDAP1L1 CCL5 MCEMP1 LRATD1 MYRIP LCN10 SCYL3 TLCD3A FNTB PCDHB14 ZBTB45 ARL5A ASPNAT UBE2R2 CCNA1 TMEM181 PPT2 RLN1 KATNAL1 NFATC4 TMEM106B CCNG2 BUD13 ARF3
KLHL2 AIP RPH3A HOXD13 CTNNA2 PADI4 BAG4 CCT5 SLC16A5 USP19 GAP43 HNF1A GALNT11 RBCK1 EHF BRF1 CACNG3 PUM2 CMIP PAK5 SLC51B MSLN CHUK C10orf62 CLEC10A
CASP16P ANKS3 CNNM3 MIDN WDR74 MS4A2 GADD45A SNRNP35 COX4I1 SLC4A10 TNF SLC39A10 XPNPEP1 ACVR2B NGEF FBXO21 ZNF879 DDN MMADHC PWWP2A LYZL1 CRTAM RAD52 PCDHB15 ZNF446
FAM32A C1QTNF7 RAB23 PPP3R1 PTRH1 CELSR3 EPOP NR5A1 GCC2 LRIT1 KCTD17 SACK1G STUM AIPL1 FAM171A1 XRCC3 AURKC PPP1R1A ADGRL1 CDK9 PAOX SNX7 AP5M1 PLAUR SNW1
H2AC25 VGLL4 ALAS2 SDF2L1 IRGC PDSS2 PARP9 CBFA2T2 NUMB ACACB PHF21B ACP3 USP10 TMC2 THY1 SEL1L HTRA3 AK9 CES5A MED22 OCIAD2 MAB21L3 TMPRSS15 PCLAF ZNF316
NEGR1 FAM216A SLC75A1 METTL23 ATP6V1D DDAH2 SDHAF3 MST1 PALM3 EVI2B IGF2BP2 GTSE1 STK25 RHAG VPS16 RPL5 UCP3 TIMM8B CCKBR NCSTN KCNH3 DNASE2B RFX3 GIPR RAB5IF
ZNF410 RAPSN ST6GAL2 SART1 CNOT4 DLG3 PCNA CCDC175 PTGIR PSMA8 GNG10 SETD2 SPMIP9 ADAM2 DPP3 NMT2 BMP2K CBX4 RASSF3 ZC3H4 LRRTM3 TRA2A PIERCE2 SSR2 CCNE1
VSTM2B SH3TC1 RUNDC1 TYROBP SLC9A9 TRMT5 CRY2 GARIN5A SCGB3A2 LRRIQ1 CTNND1 FYN SMPD4 FLOT1 NME7 PPM1G AP5Z1 FBXO6 PRM3 TRAK2 RAB10 STIM2 PROKR1 DIO2 CELA2A
TMEM179B ACSM3 TIMM17A SUSD4 TLX2 SIGLEC10 SMYD1 MCRS1 FAM110D SMOC2 IL6 KBTBD11 SEMA6B TBL1XR1 HEBP1 DDIT4 ARL14 OR10P1 VPS8 ERCC4 GNRH1 MUC5B STN1 AFDN OR2V2
SCYL2 CACNA1D ENDOU MED24 PSRC1 MPIG6B FBRSL1 NCOR2 ITSN2 PTN CDKN3 RSRC1 AMELY IL5 ABCG8 ANKAR INIP REM2 OR1L6 AQP7 UBR3 SLC25A22 YKT6 UBALD2 DPEP3
MEF2C DHRS11 OR7C1 ECD TNPO3 PLIN1 C11orf24 PLA2G2C XKR7 TRIM6 REX1BD HAUS7 TMCC2 ADAM20 APLP2 CYP2C9 HCFC2 VPS52 AURKB HIP1 FBXL16 RBM34 MYO1G HPGDS LAS1L
NDST4 PICK1 PLXND1 DAB2IP TSLIG3B FBXL14 LY6G5C TCF23 PDIA6 STARD3 FOXK1 RMND5B ELL HAO2 THRA CSGALNACT1 CRLS1 ACTL7B SPAG11B SPC24 MPP2 FHL2 GNB5 NOAZFP MBNL3
HOXA3 WDR47 SMG1 GOLGA4 CCN3 SLC34A2 RPS6KB2 SF3A1 GSG1L ROBO2 FYB1 SAE1 UBP1 IKZF5 CD19 TRAF4 CALHM6

Low expression (668):
PIDD1 SH3BGRL2 MEX3C BCAS1 RPGR PRR18 TTYH2 PHAX PRPF4 ISCA2 CERS2 DEGS1 CHCHD1 UNC5B SMAD2 ATAD5 OR3A3 CAT TSSK1B TPCN2 FES CREBL2 ZC3H12C IQSEC1 ABCA2
DSG3 FGF9 GAB1 SLC15A4 PSMB7 UPK3B NDUFS8 PHF20 DNPEP TSPAN2 DENND2B USP35 DIS3 FZD6 LGI4 GSN EIF1B CEMIP2 PARD6G SIX3 CLSTN3 C16orf54 PIGH TXNRD1 PLEKHG2
RXFP2 AGTR2 MAGEA11 SNAPIN TYMP TMEM225 ITGA2 FADS6 TYW5 TMOD2 ZNF689 JAM3 NOL7 C6orf136 FLNA OSBPL7 RASGRP3 UBE2I JUND P4HB NEU4 SERPIND1 ASPA HDLBP TMEM132C
USP40 MYL9 NSMAF OR4N5 PHKG1 SLC4A9 LRPPRC EXD1 RPL19 UBXN7 RAB20 SRCAP SEMA5B HTT RRP15 UQCRFS1 ZNF726 MICB OAZ1 PLGRKT CEPT1 FASN UBE3D SCRIB PCYT2
RPS11 RPS2 ODF1 PAIP2 SBK3 SDR39U1 IBA57 BIN1 ZCCHC7 ANKRD55 ATP13A5 SMARCD3 UPF1 PTGER1 DOCK6 OSBPL9 SLC25A17 GRAMD2B FBXO24 GATM NFE2L3 SEPTIN2 RPS15A ELAVL2 CSF1
CISD1 HIPK2 SLC7A5 LY6D SLIRP DNAJC6 APEH PCOLCE CHCHD2 RPS17 CECR2 GLI3 BRF2 STK36 LMTK1 SNTB1 TEX26 TBC1D9B PDCD6IP TMEM190 LTBP3 COPRS IK WBP2NL RPL14
SH2D6 PARP2 MYL6B BLOC1S5 MED18 CPT1A CLCA4 CRYAB IMMP2L ELOVL6 ZDHHC12 PKD2L1 CYB5R2 B3GALT5 CNIH3 MTM1 RPS26 CNOT6 FRAT1 WDR72 PCBP4 TMEM258 NBAS GNRHR KLF2
DLEC1 GPHA2 MOBP CRTC3 SAXO6 MTSS2 ACBD4 DIP2A LY86 GHR OR6S1 PAGR1 RNF14 UTP14C CTRC DPYSL5 TAS2R60 HDAC5 STARD9 ATP5MC3 RMC1 PRKRA GJD4 SOX10 RANBP6
OLIG1 GAS2 KIDINS220 TNKS GRIA4 ALDH1A1 CHRM5 PACS2 OCM BTBD1 TSPOAP1 RAB33A FAM221A RNF13 G6PD MAPK15 OPTN PNKD ADAP2 CUL3 SMARCD2 CDADC1 ISYNA1 TATDN2 MMGT1
UROS NIPAL4 PDE9A RNASE12 PABPC5 MAD1L1 ALDH5A1 PCSK4 ABCA3 NR1H4 SLC6A13 PNKP FOXL1 LOC101928991 AHNAK OSBPL1A PLA2R1 TMEM11 ARL9 PLEKHH1 UNC13C CKB DAAM2 BCAP31 NFAT5
NKRF SLC44A1 TRIM28 SPAG8 SLC10A4 EIF3E MYH14 DNAJC18 PAQR8 MPI SP1 ERCC6L2 SACM1L ZNF622 HELB ELF2 PRRG4 RPL17 LRRC3C ZNF296 HES7 SLC25A39 STXBP3 CLASP1 GMNC
TEAD1 INPP5B GDF5 TBKBP1 TRIM55 VWCE TMEM43 PCNX3 TPH2 DBNDD2 MKI67 ARHGAP12 RNF34 ABCA13 DNAJB7 GLRA2 OPALIN CLIC6 LYRM9 LLGL1 MTERF3 OR51S1 SHD APBB1 EEF2
BSG CASP4 NPR2 TMBIM1 INSIG1 CAPRIN2 FHDC1 IGHMBP2 SLC25A34 VSIG8 OR2C1 SPINK8 TRMU DCN METTL21C SNRPN RPL4 MTRR SLC6A15 STEAP2 DNM2 NRBP1 SNX6 HUNK BTF3L4
MCAM GPAT4 PEG3 DENND4B ZNF267 GABRG1 TEX11 ZNF566 IGSF10 TCF12 HVCN1 ZNF688 CCDC6 UMPS DMP1 PLCD4 SLC12A2 SPOPL ZFP30 MAG ATP7B GLP1R DNAH8 ST8SIA4 LRIG1
ADAMTS13 MSH6 PIK3C2B GATA3 FNTA FAN1 CCDC18 DGUOK SURF1 SEMA3B NDUFA1 CD9 STARD13 DNAAF9 SAR1B VSIG10 RFT1 TAFAZZIN UGT8 PPP6R3 TMEM87B KRT14 ITPR2 ARAP1 NACC1
RNF112 ADAM30 ATP6V1F PBRM1 CALHM4 SQLE TINF2 AXDND1 SMC1A NUDT11 S100A13 PAPLN TCF20 MTMR4 PHLDB1 ATP6V1C1 HDAC6 TTK RCAN3 HDAC8 MAPRE3 C20orf96 SLC30A5 MAP4K2 AURKAIP1
PLD5 TBC1D15 TRIM56 PANK4 SNRNP25 NIPSNAP2 DYNLT3 CD99L2 VEGFA KCNJ16 ZNF790 APLN RARRES2 FBXL13 NDUFA9 DNAJC3 ABCA7 NDRG1 SNRK PCOLCE2 C16orf95 BRD10 PLPP4 PBLD USP9X
BCAN RND2 SNAP29 CLCN7 GRB10 CCDC13 CSRP1 PSMB5 HK2 ATF1 NRF1 CD14 FOXA2 CLASP2 CD151 VPS35L DDIAS NAGLU ETNK1 ZNF692 U2SURP UCK1 ADAMTS1 GUCY2D CCDC34
RAB9B CTHRC1 CCDC61 RAMP2 LCORL EIF2AK2 UBE2L3 TAOK2 PHYKPL ELMOD3 PREX2 KLHL22 TRUB1 SPTSSB RAB31 PLEKHG3 HORMAD1 IFT70B TRPM7 EVI2A PIAS2 SOCS5 GAREM2 TMPRSS11F CAPNS1
RAB8A HDHD2 PAQR5 CLPX MIER1 UROD TMEM212 IZUMO1 BDKRB1 JPT2 ATPSCKMT PARN SLC7A10 TECR TEX47 TMX2 PDLIM2 ARHGEF10 ENPP4 EZR SEMA6D ADCYAP1R1 RCN2 USP25 DENND5A
CDHR4 PFDN4 TRPC4AP PPIA HUWE1 MAGEL2 RGS7 M6PR PANX2 TMEM163 WDR31 PIKFYVE NEK1 PJA1 JUP IL10RA TMPRSS12 MBP ATP6V0E2 TRDMT1 ENTREP1 PSMC2 SEC24A LHX4 RACK1
FAM114A2 RPL26 CYTH1 HJURP OR1N2 FOXD4 FXR2 CAPN2 ADGRF4 IDUA LAPTM4A SEZ6L2 HACD4 CUZD1 HTR4 CSTB CREBRF ATP5PB NUP160 DALRD3 CCDC47 OR9A2 DUSP10 GSTP1 RPUSD4
SMCO1 ST3GAL1 MROH7 PITX2 NOP56 TTC38 GUSB AUH LRRC34 HCN2 RGR NLRC3 IL36A PRDX1 MYOM3 NUP98 FGFR2 ATP13A4 NFKB2 NSG1 RBBP5 PTPN11 RABAC1 RPL13A TSSK4
ACTA2 GNA13 ADAMTSL2 TYW3 ACSL1 HSD17B12 RSAD2 EVA1B DESI1 GRINA RHOA HS6ST2 ARHGAP5 SLC43A3 ADGRE5 POLD4 CLPSL2 SPINDOC CLMN LY6G6D PRSS42P ZSWIM2 MAST1 MKRN3 CALU
TUBB3 GATC TSPAN6 CTPS1 CKAP2 MLST8 SLC38A4 TIMP4 DGKQ ALG2 ZFYVE26 HDHD3 MARCO ZNF423 TCF25 PROP1 RLIM C1S CMTM5 NDUFA6 RIT2 IGF2 MAGEH1 CLDN1 PTCHD3
AIG1 CHRNA9 C1orf50 USP8 EDAR SNX19 SATB1 DEF8 GRK2 SLC2A1 HOXD10 POLR2M WNT2B RAC3 AP1G1 SCARB2 MRPS15 NOTCH3 MOG TTC19 HCRTR1 CD46 JRKL CUEDC2 SC5D
NDUFA12 ZFP41 RGS16 HDAC11 HCCS CCT4 POPDC2 ATP6V1E1 RGS5 SLC9A6 CSHL1 GLTP PMEL SLC44A2 PIWIL4 VPS51 LBH SPG7
